GO term: histone H3T6 kinase activity
Species: Homo sapiens
Database: Gene Ontology annotations
Description: Catalysis of the reaction: histone H3-threonine (position 6) + ATP = histone H3-phosphothreonine (position 6) + ADP. This reaction is the addition of a phosphate group to the threonine residue at position 6 of histone H3.
Identifier: GO:0035403
Synonyms: histone H3-T6 kinase activity; histone kinase activity (H3-T6 specific); histone threonine kinase activity (H3-T6 specific); histone-threonine kinase activity (H3-T6 specific)
Parent terms: is a protein serine/threonine kinase activity; is a histone H3 kinase activity
Aspect: molecular function
Evidence codes: IDA direct assay; IEA electronic annotation

Genes annotated directly (2):
- PRKCA (protein kinase C alpha): enables, IDA PMID:20228790; IEA
- PRKCB (protein kinase C beta): enables, IDA PMID:20228790; IEA
